Transcription factor: FOXJ3 (forkhead box J3)
Species: Homo sapiens
Database: ChEA3, ARCHS4 co-expression library
Content: the 300 genes whose expression follows the factor's most closely across public RNA-seq samples

Co-expressed genes (300):
SRRM2 WNK1 KMT2D NUFIP2 GATAD2B POM121 UBR4 EP300 NUP153 USP24 SMG7 HUWE1 PRPF8 SRCAP SMG1 ZC3H11A SFPQ NMTRS-TGA3-1 IGHD1-1 IGHD1-14 IGHD1-20 IGHD1-26 IGHD1-7 IGHD1OR15-1A IGHD1OR15-1B
IGHD2-21 IGHD4-11 IGHD4-17 IGHD4-23 IGHD4-4 IGHD4OR15-4A IGHD4OR15-4B IGHD5-12 IGHD5-18 IGHD5-24 IGHD5-5 IGHD5OR15-5A IGHD5OR15-5B IGHD6-13 IGHD6-19 IGHD6-25 IGHD6-6 IGHD7-27 IGHVIII-22-2 TRBD1 TRDD1 TRDD2 TRDD3 ELOCP4 TRIM60P10Y
TSPY21P IGHD3OR15-3A IGHD3OR15-3B SERF2 ELOCP13 KRTAP5-14P MED13L YWHAEP2 TSPY16P MTND3P3 TCF20 WDR82 ELOCP9 AFF1 IGHD2OR15-2A IGHD2OR15-2B SF1 SP1 CDY8P TRIP12 PUM2 NR2C2 DDX17 HNRNPU KMT2C
UBR5 AFF4 ELK4 PPTC7 OGT MTND3P20 CNOT1 ARID1A PRRC2A PDS5A ELOCP10 ELOCP34 IGKV2D-36 WAC HCFC1 RBM33 MEF2D WDR26 ATP11B STRN TRRAP MACF1 CPSF7 IPO7 SCAF8
UQCR11 CRIPTOP1 HIVEP2 RNF169 UHMK1 YBX1 ANKRD17 TET3 USP9YP24 SUPT6H TNKS2 EIF4B VPS13D BAZ2A KDM2A MED13 BRK1P2 ACIN1 LENG8 USP34 ANAPC11 HNRNPUL1 NFAT5 ELOB DYRK1A
SPEN KDM3A ETS1 IGHVII-67-1 CDK12 TPT1 ANKHD1-EIF4EBP3 CIT ICE1 YLPM1 SMCR8 PTBP3 HECTD4 SEC16A SETD5 POM121C FAM168B CREBBP CAPRIN1 POLR2L ROMO1 SNRNP200 DDX42 KMT2A ELOCP17
OTUD4 MYL6 YEATS2 MYSM1 ASXL2 DCAF8 MLLT6 PIP4K2B PDE7A PPP3R1 UBE2V1P7 BLTP2 LNPEP RBX1 UBL5 ERBIN USP7 CELF1 RBMY2UP KAT6A SF3A1 NOP10 PRRC2B NSD1 AP2S1
DHX9 GPBP1L1 ZNF609 LARP1 ATXN2L GPATCH8 ESYT2 DENND11 UBQLN1 LRPPRC ZFP91 MDC1 NDUFA11 GNG5 TNKS PATL1 AMBRA1 CHD8 SACS ZKSCAN8 AP2B1 ATXN1L AHCTF1 ASXL1 GSK3B
BIRC6 PPP1R15B UQCR10 PSMA7 KDM3B TENT4A GTF2I UBP1 UBR3 WASH5P NAA38 TRAPPC10 TMEM131 PAK2 UQCRQ ZNF664 TAF15 COX6A1 RFX7 PBX2 TOPBP1 COX5B MARF1 ILF3 POGZ
TRIM44 NDUFA2 RLF NDUFA6 MT-ND5 PIP5K1A BTBD1 NHP2 CNPY2 HIPK1 DAD1 NIPBL DDX6 NDUFAF3 DIDO1 TIMM8B DYNLL1 XPO1 EIF4G2 ABHD17AP7 UBE3C PRKAR1A POLR1A ATP5MC1 TIMM13
MRPL51 RPRD2 PHPT1 CHD3 APRT PSMB1 PET100 RERE PABPC1 AGFG1 MSI2 HNRNPA3 BLTP1 POLR2A PABPC4 WDFY3 HELZ TAB2 KANSL1 HERC1 RBM12 NDUFB6 NSD2 IKZF1 AURKAIP1
ANAPC1 PANK3 CASC3 MGA AP1G1 BRK1 BPNT2 POLR2F ECPAS COXFA4 SLIRP BLOC1S1 PSMB5 CDKN1B ATP5MG PURB SESN3 G3BP2 MRPL27 TAX1BP3 ATP2A2 MED14 KLF13 TMEM258 LAMTOR2
